Phenotype: Colonic diverticula
Species: Homo sapiens
Database: Human Phenotype Ontology gene annotations
Description: The presence of multiple diverticula of the colon.
Identifier: HP:0002253
Synonyms: Colonic diverticulosis
Parent terms: is a Abnormal large intestine morphology; is a Bowel diverticulosis

Genes with this phenotype in their diseases (33):
- BAZ1B (bromodomain adjacent to zinc finger domain 1B): Williams syndrome (ORPHA:904, frequent)
- BUD23 (BUD23 rRNA methyltransferase and ribosome maturation factor): Williams syndrome (ORPHA:904, frequent)
- CHST14 (carbohydrate sulfotransferase 14): Musculocontractural Ehlers-Danlos syndrome (ORPHA:2953, frequent)
- CLIP2 (CAP-Gly domain containing linker protein 2): Williams syndrome (ORPHA:904, frequent)
- DNAJC30 (DnaJ heat shock protein family (Hsp40) member C30): Williams syndrome (ORPHA:904, frequent)
- DSE (dermatan sulfate epimerase): Musculocontractural Ehlers-Danlos syndrome (ORPHA:2953, frequent)
- EFEMP1 (EGF-like fibulin extracellular matrix protein 1): cutis laxa, autosomal recessive, type 1d (OMIM:620780, 2/2)
- EIF4H (eukaryotic translation initiation factor 4H): Williams syndrome (ORPHA:904, frequent)
- ELN (elastin): Williams syndrome (ORPHA:904, frequent); Williams-Beuren syndrome (OMIM:194050, 30%)
- ERBB3 (erb-b2 receptor tyrosine kinase 3): visceral neuropathy, familial, 1, autosomal recessive (OMIM:243180)
- FKBP6 (FKBP prolyl isomerase family member 6 (inactive)): Williams syndrome (ORPHA:904, frequent)
- GTF2I (general transcription factor IIi): Williams syndrome (ORPHA:904, frequent)
- GTF2IRD1 (GTF2I repeat domain containing 1): Williams syndrome (ORPHA:904, frequent)
- GTF2IRD2 (GTF2I repeat domain containing 2): Williams syndrome (ORPHA:904, frequent)
- LIMK1 (LIM domain kinase 1): Williams syndrome (ORPHA:904, frequent)
- METTL27 (methyltransferase like 27): Williams syndrome (ORPHA:904, frequent)
- MLH1 (mutL homolog 1): Muir-Torre syndrome (OMIM:158320)
- MLXIPL (MLX interacting protein like): Williams-Beuren syndrome (OMIM:194050, 30%)
- MSH2 (mutS homolog 2): Muir-Torre syndrome (OMIM:158320)
- NCF1 (neutrophil cytosolic factor 1): Williams syndrome (ORPHA:904, frequent)
- PIK3CA (phosphatidylinositol-4,5-bisphosphate 3-kinase catalytic subunit alpha): Cowden syndrome 5 (OMIM:615108)
- PKD1 (polycystin 1, transient receptor potential channel interacting): polycystic kidney disease 1 (OMIM:173900)
- POLG (DNA polymerase gamma, catalytic subunit): mitochondrial DNA depletion syndrome 1 (OMIM:603041, 16/24)
- PTEN (phosphatase and tensin homolog): Cowden syndrome 1 (OMIM:158350)
- RET (ret proto-oncogene): multiple endocrine neoplasia type 2B (OMIM:162300)
- RFC2 (replication factor C subunit 2): Williams syndrome (ORPHA:904, frequent)
- STAT3 (signal transducer and activator of transcription 3): hyper-IgE recurrent infection syndrome 1, autosomal dominant (OMIM:147060, 2/70)
- STX1A (syntaxin 1A): Williams syndrome (ORPHA:904, frequent)
- TBL2 (transducin beta like 2): Williams syndrome (ORPHA:904, frequent)
- TMEM270 (transmembrane protein 270): Williams syndrome (ORPHA:904, frequent)
- TYMP (thymidine phosphorylase): mitochondrial DNA depletion syndrome 1 (OMIM:603041, 16/24)
- UBR1 (ubiquitin protein ligase E3 component n-recognin 1): Johanson-Blizzard syndrome (OMIM:243800)
- VPS37D (VPS37D subunit of ESCRT-I): Williams syndrome (ORPHA:904, frequent)
